Disease: Stage III Colorectal Cancer
Species: Homo sapiens
Database: DisGeNET, all sources
UMLS: C0677949
Class: Neoplastic Process

Score below 0.1, mostly text-mined (45):
- BRAF (B-Raf proto-oncogene, serine/threonine kinase)
- EGFR (epidermal growth factor receptor)
- ERCC1 (ERCC excision repair 1, endonuclease non-catalytic subunit)
- ERCC2 (ERCC excision repair 2, TFIIH core complex helicase subunit)
- SMAD4 (SMAD family member 4)
- TOP1 (DNA topoisomerase I)
- TP53 (tumor protein p53)
- SERPINA3 (serpin family A member 3)
- ACTG1 (actin gamma 1)
- ACTG2 (actin gamma 2, smooth muscle)
- KLK3 (kallikrein related peptidase 3)
- BCL2 (BCL2 apoptosis regulator)
- BTK (Bruton tyrosine kinase)
- CASP3 (caspase 3)
- CEACAM5 (CEA cell adhesion molecule 5)
- CEACAM3 (CEA cell adhesion molecule 3)
- CEACAM7 (CEA cell adhesion molecule 7)
- DPYD (dihydropyrimidine dehydrogenase)
- TYMP (thymidine phosphorylase)
- HLA-E (major histocompatibility complex, class I, E)
- KRAS (KRas proto-oncogene, GTPase)
- MTHFR (methylenetetrahydrofolate reductase)
- MTR (5-methyltetrahydrofolate-homocysteine methyltransferase)
- PPP1R12A (protein phosphatase 1 regulatory subunit 12A)
- NRAS (NRAS proto-oncogene, GTPase)
- PSG2 (pregnancy specific beta-1-glycoprotein 2)
- TYMS (thymidylate synthetase)
- XRCC1 (X-ray repair cross complementing 1)
- MMP23B (matrix metallopeptidase 23B)
- MMP23A (matrix metallopeptidase 23A (pseudogene))
- PABPC4 (poly(A) binding protein cytoplasmic 4)
- FHL5 (four and a half LIM domains 5)
- SCO2 (synthesis of cytochrome C oxidase 2)
- MUC12 (mucin 12, cell surface associated)
- KCNQ1OT1 (KCNQ1 opposite strand/antisense transcript 1)
- ACOT7 (acyl-CoA thioesterase 7)
- CD274 (CD274 molecule)
- GALNT14 (polypeptide N-acetylgalactosaminyltransferase 14)
- MUC16 (mucin 16, cell surface associated)
- MMP21 (matrix metallopeptidase 21)
- ACTBL2 (actin beta like 2)
- MIR18A (microRNA 18a)
- MIR29A (microRNA 29a)
- POTEKP (POTE ankyrin domain family member K, pseudogene)
- POTEM (POTE ankyrin domain family member M)
